GO term: phosphopantothenate--cysteine ligase activity
Species: Escherichia coli K-12
Database: Gene Ontology annotations
Description: Catalysis of the reaction: CTP + (R)-4'-phosphopantothenate + L-cysteine = CMP + diphosphate + (R)-4'-phosphopantothenoyl-L-cysteine. Cysteine can be replaced by some of its derivatives.
Identifier: GO:0004632
Synonyms: phosphopantothenate-cysteine ligase activity; phosphopantothenoylcysteine synthetase activity
Parent terms: is a acid-amino acid ligase activity
Aspect: molecular function
Evidence codes: EXP inferred from experiment; IDA direct assay; IEA electronic annotation

Genes annotated directly (1):
- dfp (fused 4'-phosphopantothenoylcysteine decarboxylase and phosphopantothenoylcysteine synthetase): enables, IDA PMID:11278255; EXP PMID:12140293; EXP PMID:14686929; IEA
